regulation of skeletal muscle contraction
Rattus norvegicus, Gene Ontology annotations

Any process that modulates the frequency, rate or extent of skeletal muscle contraction.

Identifier: GO:0014819
Parent terms: is a regulation of striated muscle contraction
Regulates: regulates skeletal muscle contraction
Child terms with annotated genes: regulation of skeletal muscle contraction by calcium ion signaling (9); regulation of twitch skeletal muscle contraction (6); regulation of skeletal muscle contraction by neural stimulation via neuromuscular junction (2); regulation of skeletal muscle contraction via regulation of action potential (1); regulation of skeletal muscle contraction by chemo-mechanical energy conversion (2); regulation of skeletal muscle contraction by action potential (1)
Aspect: biological process
Evidence codes: IEA electronic annotation; ISO sequence orthology; ISS sequence or structural similarity

Genes annotated directly (5):
- Slc8a3 (solute carrier family 8 member A3): involved in, ISS; IEA; ISO
- Cav3 (caveolin 3): involved in, IEA; ISO
- Adgrd1 (adhesion G protein-coupled receptor D1): involved in, IEA; ISO
- Dmd (dystrophin): involved in, IEA; ISO
- Gnas (GNAS complex locus): involved in, ISO

Further genes annotated to more specific terms (17):
AABR07005775.1, Actn3, Atp2a1, Casq1, Dmpk, Fkbp1a, Gstm2, Gstm7, Gsto1, Kcnj2, Myh7, Mylk2, Nr4a1, Prkd1, Rem1, Scn4a, Strit1
